Organism: Mus musculus
Source: miEAA, miRWalk GO mature

microRNAs (14):
mmu-let-7b-5p, mmu-miR-136-5p, mmu-miR-149-5p, mmu-miR-181a-5p, mmu-miR-26a-5p, mmu-miR-301b-3p, mmu-miR-30e-5p, mmu-miR-324-3p, mmu-miR-340-5p, mmu-miR-362-5p, mmu-miR-425-5p, mmu-miR-758-3p, mmu-miR-7b-5p, mmu-miR-9-5p

microRNA set: GO0050804 regulation of synaptic transmission
